Organism: Homo sapiens
Source: miEAA, NPInter precursor

microRNAs (4):
hsa-mir-421 hsa-mir-1260b hsa-mir-32 hsa-mir-6807

microRNA set: COPA
